# neurodevelopmental disorder with hypotonia, language delay, and skeletal defects with or without seizures

Organism: Drosophila melanogaster
Source: Alliance of Genome Resources disease annotations
Evidence codes: IEA electronic annotation

An autosomal dominant intellectual developmental disorder characterized by behavioral abnormalities and developmental delay ranging from mild-to-moderate impaired intellectual development with expressive language delay to severly impaired intellectual development, severe hypotonia with delayed walking or inability to walk, and poor or absent speech that has material basis in heterozygous mutation in the CACNA1C gene on chromosome 12p13.33.

Associated genes (1):
- Ca-alpha1D (Ca[2+]-channel protein alpha[[1]] subunit D): implicated via orthology, IEA based on CACNA1C (Hsa)

Identifier: DOID:0070536
Synonyms: NEDHLSS
Parent terms: is a autosomal dominant intellectual developmental disorder; is a bone disease; is a epilepsy; is a Language Development Disorders; is a Muscle Hypotonia
